Organism: Homo sapiens
Source: Enrichr library Rummagene signatures
Set type: gene sets mined from supplementary tables of open-access papers
Resource: https://rummagene.com/

Labelled down (40):
- CDH23 (cadherin related 23)
- GRIK3 (glutamate ionotropic receptor kainate type subunit 3)
- S1PR1 (sphingosine-1-phosphate receptor 1)
- CD82 (CD82 molecule)
- USP1 (ubiquitin specific peptidase 1)
- SACK1D (scaffolding CK1 anchoring protein D)
- GLI3 (GLI family zinc finger 3)
- GRAMD1C (GRAM domain containing 1C)
- DLL1 (delta like canonical Notch ligand 1)
- RMI2 (RecQ mediated genome instability 2)
- EPHB1 (EPH receptor B1)
- FGF19 (fibroblast growth factor 19)
- H1-2 (H1.2 linker histone, cluster member)
- USP44 (ubiquitin specific peptidase 44)
- EPHA4 (EPH receptor A4)
- SCGN (secretagogin, EF-hand calcium binding protein)
- ARHGAP36 (Rho GTPase activating protein 36)
- NMU (neuromedin U)
- ALPL (alkaline phosphatase, biomineralization associated)
- H2BC11 (H2B clustered histone 11)
- TMEM45A (transmembrane protein 45A)
- DLX2 (distal-less homeobox 2)
- RACGAP1 (Rac GTPase activating protein 1)
- PHGDH (phosphoglycerate dehydrogenase)
- USP10 (ubiquitin specific peptidase 10)
- PLXNC1 (plexin C1)
- PTGIS (prostaglandin I2 synthase)
- NTS (neurotensin)
- FZD5 (frizzled class receptor 5)
- STRA6 (signaling receptor and transporter of retinol STRA6)
- LRRC1 (leucine rich repeat containing 1)
- HMGB2 (high mobility group box 2)
- FEZF2 (FEZ family zinc finger 2)
- GABRB2 (gamma-aminobutyric acid type A receptor subunit beta2)
- DSG2 (desmoglein 2)
- NAALAD2 (N-acetylated alpha-linked acidic dipeptidase 2)
- MPPED2 (metallophosphoesterase domain containing 2)
- FOXN4 (forkhead box N4)
- ST6GALNAC5 (ST6 N-acetylgalactosaminide alpha-2,6-sialyltransferase 5)
- PTCH1 (patched 1)

Gene list: PMC10076348-41467 2023 37339 MOESM7 ESM.xlsx-Partial Buffering TR Down-Gene
Study: PMC10076348
